Organism: Mus musculus
Source: Enrichr library MGI Mammalian Phenotype 2017
Set type: genes associated with a phenotype

Genes (19):
Abcc10, Asl, Bcl6, Btk, C3, C4a, Cd37, Cd40, Cr2, Fas, Galnt1, Icosl, Ikzf1, Mir155, Mybl1, Rel, Tnf, Trip10, Vav2

Gene set: MP:0008482 decreased spleen germinal center number
